HDAC5 (Homo sapiens): relations recorded in curated interaction databases

HDAC5 interacts with ACAT1 (BioGRID) [PMID 21081666]; ACLY (BioGRID) [PMID 21081666]; ACTN4 (BioGRID) [PMID 21081666]; ADAR (BioGRID) [PMID 21081666]; ADIPOQ (BIND) [PMID 15619633]; AHCY (BioGRID) [PMID 21081666]; AHRR (BioGRID) [PMID 17949687]; ALDH18A1 (BioGRID) [PMID 21081666]; ALDOA (BioGRID) [PMID 21081666]; ANKRA2 (IntAct/BioGRID/HPRD) [PMID 15964851, 22649097, 25752541, 35044719]; ANKRD11 (HPRD) [PMID 15184363]; APLP2 (BioGRID) [PMID 21081666]; APPL1 (IntAct/BioGRID) [PMID 23752268]; ARPC4 (BIND) [PMID 15619633]; ATF3 (BioGRID) [PMID 22989952]; ATP1A1 (BioGRID) [PMID 21081666]; ATP2A2 (BioGRID) [PMID 21081666]; ATP5F1A (BioGRID) [PMID 21081666]; ATP5F1B (BioGRID) [PMID 21081666]; AURKB (BioGRID) [PMID 23443559]; BAG2 (BioGRID) [PMID 21081666]; BCL6 (IntAct/BioGRID/HPRD) [PMID 11929873, 16147992]; BCOR (HPRD) [PMID 10898795]; BCORL1 (BioGRID) [PMID 17379597]; BRMS1 (IntAct/BioGRID/HPRD) [PMID 16919237].
HDAC5 interacts with BUB1B (IntAct) [PMID 19407811]; C1QBP (BioGRID) [PMID 21081666]; CAD (BioGRID) [PMID 21081666]; CAMK1 (BioGRID/HPRD) [PMID 15367659, 16767219]; CAMK2A (BioGRID) [PMID 18292392]; CAMTA2 (BioGRID/HPRD) [PMID 16678093]; CAND1 (BioGRID) [PMID 21081666]; CANX (BioGRID) [PMID 21081666]; CBX1 (BioGRID) [PMID 12242305]; CBX5 (HPRD) [PMID 12242305]; CBY1 (IntAct/BioGRID) [PMID 27173435]; CCAR2 (BioGRID) [PMID 21081666, 32152128]; CCDC14 (BIND) [PMID 15619633]; CCT2 (BioGRID) [PMID 21081666]; CCT3 (BioGRID) [PMID 21081666]; CCT4 (BioGRID) [PMID 21081666]; CCT5 (BioGRID) [PMID 21081666]; CCT6A (BioGRID) [PMID 21081666]; CCT7 (BioGRID) [PMID 21081666]; CCT8 (BioGRID) [PMID 21081666]; CDC5L (BioGRID) [PMID 21081666]; CDK1 (BioGRID) [PMID 21081666]; CELSR3 (HPRD) [PMID 12421765]; CEP250 (BioGRID) [PMID 23443559]; CGN (IntAct/BioGRID) [PMID 27173435].
HDAC5 interacts with CIITA (BioGRID/HPRD) [PMID 15964851]; CKB (BioGRID) [PMID 21081666]; CKMT1A (BioGRID) [PMID 21081666]; CKMT1B (BioGRID) [PMID 21081666]; CLASP2 (BIND) [PMID 15619633]; CLTC (BioGRID) [PMID 21081666]; COPB1 (BioGRID) [PMID 21081666]; COPB2 (BioGRID) [PMID 21081666]; CS (BioGRID) [PMID 21081666]; CSE1L (BioGRID) [PMID 21081666]; CSNK2A1 (BioGRID) [PMID 21081666]; CTBP1 (BioGRID) [PMID 11022042]; CTDSPL (BIND) [PMID 15619633]; CUL7 (BioGRID) [PMID 25752541]; DARS1 (BioGRID) [PMID 21081666]; DDB1 (BioGRID) [PMID 21081666]; DDIT3 (BioGRID) [PMID 17872950]; DDOST (BioGRID) [PMID 21081666]; DDX1 (BioGRID) [PMID 21081666]; DDX17 (BioGRID) [PMID 21081666]; DDX20 (BioGRID/HPRD) [PMID 12007404, 21081666]; DDX39B (BioGRID) [PMID 21081666]; DDX3X (BioGRID) [PMID 21081666]; DDX47 (BioGRID) [PMID 21081666]; DHX15 (BioGRID) [PMID 21081666].
HDAC5 interacts with DHX9 (BioGRID) [PMID 21081666]; DNAJA1 (BioGRID) [PMID 21081666]; DNAJB11 (BioGRID) [PMID 21081666]; DYRK1B (BioGRID) [PMID 15546868]; ECH1 (BioGRID) [PMID 21081666]; EEF1G (IntAct/BioGRID/HPRD) [PMID 16169070, 21081666]; EFTUD2 (BioGRID) [PMID 21081666]; EIF3B (BioGRID) [PMID 21081666]; EIF3C (BioGRID) [PMID 21081666]; EIF3F (BioGRID) [PMID 21081666]; EIF3L (BioGRID) [PMID 21081666]; EIF4A1 (BioGRID) [PMID 21081666]; EIF4A3 (BioGRID) [PMID 21081666]; ELL (BioGRID) [PMID 32152128]; EMD (BioGRID) [PMID 21081666]; EPHA3 (BIND) [PMID 15619633]; EPRS1 (BioGRID) [PMID 21081666]; ESR1 (BioGRID) [PMID 19893013]; ESRRA (BioGRID) [PMID 33450359]; ETFA (BioGRID) [PMID 21081666]; EZH2 (BioGRID) [PMID 27634302]; FASN (BioGRID) [PMID 21081666]; FHIT (BIND) [PMID 15619633]; FLNA (BioGRID) [PMID 21081666]; FXR1 (BioGRID) [PMID 21081666].
HDAC5 interacts with GABARAP (IntAct/BioGRID/HPRD) [PMID 16169070]; GANAB (BioGRID) [PMID 21081666]; GAP43 (BIND) [PMID 15619633]; GATA1 (BioGRID/HPRD) [PMID 14668799]; GATA2 (BioGRID/HPRD) [PMID 11567998]; GATA3 (IntAct/DIP/BioGRID) [PMID 17075044]; GCM1 (BioGRID/HPRD) [PMID 16528103]; GCN1 (BioGRID) [PMID 21081666]; GLUD1 (BioGRID) [PMID 21081666]; GNB1 (BioGRID/HPRD) [PMID 16221676]; GNB2 (BioGRID) [PMID 23326349]; GNG2 (HPRD) [PMID 16221676]; GOT2 (BioGRID) [PMID 21081666]; GPS2 (BioGRID/HPRD) [PMID 11931768, 21081666]; H1-2 (BioGRID) [PMID 21081666]; H2AC20 (BioGRID) [PMID 21081666]; H2BC12 (BioGRID) [PMID 21081666]; H3-3A (BioGRID) [PMID 17403666]; H3-3B (BioGRID) [PMID 17403666]; H3-4 (BioGRID) [PMID 21081666]; H3C1 (BioGRID) [PMID 24722339]; H3C10 (BioGRID) [PMID 24722339]; H3C11 (BioGRID) [PMID 24722339]; H3C12 (BioGRID) [PMID 24722339]; H3C2 (BioGRID) [PMID 24722339].
HDAC5 interacts with H3C3 (BioGRID) [PMID 24722339]; H3C4 (BioGRID) [PMID 24722339]; H3C6 (BioGRID) [PMID 24722339]; H3C7 (BioGRID) [PMID 24722339]; H3C8 (BioGRID) [PMID 24722339]; H4C1 (IntAct/BioGRID) [PMID 10220385, 21081666]; H4C11 (IntAct/BioGRID) [PMID 10220385, 21081666]; H4C12 (IntAct/BioGRID) [PMID 10220385, 21081666]; H4C13 (IntAct/BioGRID) [PMID 10220385, 21081666]; H4C14 (IntAct/BioGRID) [PMID 10220385, 21081666]; H4C15 (IntAct/BioGRID) [PMID 10220385, 21081666]; H4C16 (IntAct/BioGRID) [PMID 10220385, 21081666]; H4C2 (IntAct/BioGRID) [PMID 10220385, 21081666]; H4C3 (IntAct/BioGRID) [PMID 10220385, 21081666]; H4C4 (IntAct/BioGRID) [PMID 10220385, 21081666]; H4C5 (IntAct/BioGRID) [PMID 10220385, 21081666]; H4C6 (IntAct/BioGRID) [PMID 10220385, 21081666]; H4C8 (IntAct/BioGRID) [PMID 10220385, 21081666]; H4C9 (IntAct/BioGRID) [PMID 10220385, 21081666]; HADHA (BioGRID) [PMID 21081666]; HAUS2 (BioGRID) [PMID 23443559]; HCFC1 (BioGRID) [PMID 21081666]; HDAC1 (BioGRID) [PMID 21081666, 34709266]; HDAC3 (IntAct/BioGRID/HPRD) [PMID 10220385, 10869435, 11804585, 11931768, 21081666]; HDAC4 (BioGRID/HPRD) [PMID 11804585, 18332106, 22730529].
HDAC5 interacts with HDAC7 (BioGRID) [PMID 11279209]; HESX1 (BIND) [PMID 15619633]; HIF1A (IntAct/BioGRID) [PMID 19071119]; HNF4A (IntAct/BioGRID) [PMID 35140242]; HNRNPA1 (BioGRID) [PMID 21081666]; HNRNPA2B1 (BioGRID) [PMID 21081666]; HNRNPA3 (BioGRID) [PMID 21081666]; HNRNPD (BioGRID) [PMID 21081666]; HNRNPF (BioGRID) [PMID 21081666]; HNRNPH2 (BioGRID) [PMID 21081666]; HNRNPL (BioGRID) [PMID 21081666]; HNRNPLL (BioGRID) [PMID 21081666]; HNRNPR (BioGRID) [PMID 21081666]; HOXC11 (IntAct/BioGRID) [PMID 20211142]; HR (BioGRID/HPRD) [PMID 11641275]; HSD17B10 (BioGRID) [PMID 21081666]; HSP90AA1 (BioGRID) [PMID 21081666]; HSP90AB1 (BioGRID) [PMID 21081666]; HSP90B1 (BioGRID) [PMID 21081666]; HSPA1A (BioGRID) [PMID 21081666]; HSPA1B (BioGRID) [PMID 21081666]; HSPA4 (BioGRID) [PMID 21081666]; HSPA5 (BioGRID) [PMID 21081666]; HSPA7 (BioGRID) [PMID 21081666]; HSPA9 (BioGRID) [PMID 21081666].
HDAC5 interacts with HSPD1 (BioGRID) [PMID 21081666]; IARS1 (BioGRID) [PMID 21081666]; IGF2BP1 (BioGRID) [PMID 21081666]; IKZF1 (BioGRID) [PMID 12015313]; IKZF2 (BioGRID) [PMID 12015313]; IKZF3 (BioGRID) [PMID 12015313]; IKZF4 (BioGRID) [PMID 12015313]; ILF2 (BioGRID) [PMID 21081666]; ILF3 (BioGRID) [PMID 21081666]; IMPDH2 (BioGRID) [PMID 21081666]; IRS4 (BioGRID) [PMID 21081666]; JDP2 (BioGRID) [PMID 22989952]; KCNAB1 (BIND) [PMID 15619633]; KCTD3 (IntAct/BioGRID) [PMID 27173435]; KDM1A (BioGRID) [PMID 27212032, 34709266]; KDM5B (BioGRID) [PMID 17373667]; KIF13B (IntAct/BioGRID) [PMID 27173435]; KLF4 (BioGRID/HPRD) [PMID 18768922]; KPNB1 (BioGRID) [PMID 21081666]; KSR1 (IntAct/BioGRID) [PMID 27173435]; LARS1 (BioGRID) [PMID 21081666]; LDHA (BioGRID) [PMID 21081666]; LGALS3BP (BioGRID) [PMID 21081666]; LMO2 (IntAct/BioGRID) [PMID 32296183]; LRPPRC (BioGRID) [PMID 21081666].
HDAC5 interacts with LTA4H (BioGRID) [PMID 21081666]; LTBR (IntAct/BioGRID) [PMID 26186194, 28514442, 33961781]; LTF (BIND) [PMID 15619633]; MAFF (IntAct/BioGRID) [PMID 20211142]; MANF (BIND) [PMID 15619633]; MAP1B (BioGRID) [PMID 21081666]; MAPKAPK3 (BIND) [PMID 15619633]; MARK3 (BioGRID) [PMID 16980613]; MARS1 (BioGRID) [PMID 21081666]; MAX (IntAct) [PMID 20195357]; MCM2 (BioGRID) [PMID 21081666]; MCM3 (BioGRID) [PMID 21081666]; MCM4 (BioGRID) [PMID 21081666]; MCM5 (BioGRID) [PMID 21081666]; MCM6 (BioGRID) [PMID 21081666]; MCM7 (BioGRID) [PMID 21081666]; MDH2 (BioGRID) [PMID 21081666]; MEF2A (IntAct/BioGRID/HPRD) [PMID 10748098, 12626519, 22308472, 25609649]; MEF2C (IntAct/BioGRID/HPRD) [PMID 10737771, 11279209, 20211142, 23752268]; MEF2D (IntAct/BioGRID/HPRD) [PMID 12896970, 20211142]; MKRN2 (BIND) [PMID 15619633]; MLH1 (BIND) [PMID 15619633]; MME (BIND) [PMID 15619633]; MTA2 (BioGRID) [PMID 21081666]; MTHFD1 (BioGRID) [PMID 21081666].
HDAC5 interacts with MYC (BioGRID) [PMID 30415952]; MYCN (BioGRID) [PMID 23812427]; MYEF2 (BioGRID) [PMID 15111488]; MYH9 (BioGRID) [PMID 21081666]; NCOR1 (IntAct/BioGRID/HPRD) [PMID 10640275, 10860984, 11931768, 21081666, 23752268]; NCOR2 (BioGRID/HPRD) [PMID 10640275, 10869435, 21081666]; NEU1 (BioGRID) [PMID 21081666]; NFATC1 (BioGRID) [PMID 21413932]; NFKB1 (BioGRID) [PMID 12917325]; NFKB2 (HPRD) [PMID 12917325]; NFKBIA (BioGRID) [PMID 15536134]; NFKBIE (BioGRID) [PMID 15536134]; NFS1 (BioGRID) [PMID 21081666]; NME1 (BioGRID) [PMID 21081666]; NONO (BioGRID) [PMID 21081666]; NOP2 (BioGRID) [PMID 21081666]; NPEPPS (BioGRID) [PMID 21081666]; NPM1 (BioGRID) [PMID 21081666]; NR2E1 (BioGRID) [PMID 17873065, 26965827]; NRIP1 (BioGRID/HPRD) [PMID 15060175]; NUDC (BioGRID) [PMID 21081666]; NUMA1 (BioGRID) [PMID 21081666]; NUP214 (BioGRID) [PMID 16356933]; NUP93 (BioGRID) [PMID 21081666]; OAT (BioGRID) [PMID 21081666].
HDAC5 interacts with OGT (BioGRID) [PMID 21081666]; P4HB (BioGRID) [PMID 21081666]; PA2G4 (BioGRID) [PMID 21081666]; PABPC1 (BioGRID) [PMID 21081666]; PARP1 (BioGRID) [PMID 21081666]; PCBP2 (BioGRID) [PMID 21081666]; PCMT1 (BioGRID) [PMID 21081666]; PCNA (BioGRID) [PMID 21081666]; PDIA6 (BioGRID) [PMID 21081666]; PGAM5 (BioGRID) [PMID 21081666]; PGK1 (BioGRID) [PMID 21081666]; PHB1 (IntAct/BioGRID) [PMID 21081666, 23752268]; PHB2 (BioGRID/HPRD) [PMID 15140878, 21081666]; PHF21A (BioGRID) [PMID 34709266]; PHGDH (BioGRID) [PMID 21081666]; PKM (BioGRID) [PMID 21081666]; PKN1 (BioGRID) [PMID 20188095]; PKN2 (IntAct/BioGRID) [PMID 20188095]; POPDC2 (BIND) [PMID 15619633]; PPIA (BioGRID) [PMID 21081666]; PPP1CA (BioGRID) [PMID 21081666]; PPP2CA (BioGRID) [PMID 18339811, 21081666]; PPP2CB (BioGRID) [PMID 21081666]; PPP2R1A (BioGRID) [PMID 21081666]; PPP2R2A (IntAct/BioGRID) [PMID 21081666, 23752268].
HDAC5 interacts with PPP2R2D (BioGRID) [PMID 21081666]; PRDX3 (BioGRID) [PMID 21081666]; PRDX4 (BioGRID) [PMID 21081666]; PRDX6 (BioGRID) [PMID 21081666]; PRKAA1 (BioGRID) [PMID 22462548]; PRKAB1 (BioGRID) [PMID 18184930]; PRKCD (BioGRID) [PMID 21146494]; PRKD1 (BioGRID/HPRD) [PMID 15367659, 15728188, 21081666, 26137861]; PRKD2 (BioGRID) [PMID 21081666, 33519497]; PRKD3 (BioGRID) [PMID 21081666]; PRKDC (BioGRID) [PMID 21081666]; PRMT1 (BioGRID) [PMID 21081666]; PRMT5 (BioGRID) [PMID 21081666]; PRPF19 (BioGRID) [PMID 21081666]; PRPF39 (BioGRID) [PMID 21081666]; PRPF8 (BioGRID) [PMID 21081666]; PSMA5 (BioGRID) [PMID 21081666]; PSMB5 (BioGRID) [PMID 21081666]; PSMC4 (BioGRID) [PMID 21081666]; PSMC5 (BioGRID) [PMID 21081666]; PSMC6 (BioGRID) [PMID 21081666]; PSMD1 (BioGRID) [PMID 21081666]; PSMD11 (BioGRID) [PMID 21081666]; PSMD2 (BioGRID) [PMID 21081666]; PSMD3 (BioGRID) [PMID 21081666].
HDAC5 interacts with PSMD6 (BioGRID) [PMID 21081666]; PTBP1 (BioGRID) [PMID 21081666]; PTPRG (BIND) [PMID 15619633]; PXK (BIND) [PMID 15619633]; QARS1 (BioGRID) [PMID 21081666]; RAD50 (BioGRID) [PMID 21081666]; RAN (BioGRID) [PMID 21081666]; RARA (BioGRID) [PMID 21081666]; RARB (BIND) [PMID 15619633]; RARS1 (BioGRID) [PMID 21081666]; RBBP4 (BioGRID) [PMID 21081666]; RBBP7 (BioGRID) [PMID 21081666]; RBM14 (BioGRID) [PMID 21081666]; RBM25 (BioGRID) [PMID 21081666]; RBM39 (BioGRID) [PMID 21081666]; RBMS3 (BIND) [PMID 15619633]; RBMX (BioGRID) [PMID 21081666]; RBSN (BIND) [PMID 15619633]; RCOR1 (BioGRID) [PMID 34709266]; REST (BioGRID) [PMID 17011572, 27976729]; RFXANK (BioGRID/HPRD) [PMID 15964851]; RPL10A (BioGRID) [PMID 21081666]; RPL13 (BioGRID) [PMID 21081666]; RPL23A (BIND) [PMID 15619633]; RPL3 (BioGRID) [PMID 21081666].
HDAC5 interacts with RPL4 (BioGRID) [PMID 21081666]; RPL5 (BioGRID) [PMID 21081666]; RPL7 (BioGRID) [PMID 21081666]; RPL7A (BioGRID) [PMID 21081666]; RPL9 (BioGRID) [PMID 21081666]; RPL9P7 (BioGRID) [PMID 21081666]; RPL9P8 (BioGRID) [PMID 21081666]; RPLP0 (BioGRID) [PMID 21081666]; RPN1 (BioGRID) [PMID 21081666]; RPN2 (BioGRID) [PMID 21081666]; RPS11 (BioGRID) [PMID 21081666]; RPS27A (HPRD) [PMID 12354939]; RPS3 (BioGRID) [PMID 21081666]; RPS3A (BioGRID) [PMID 21081666]; RPS4X (BioGRID) [PMID 21081666]; RPS8 (BioGRID) [PMID 21081666]; RPSA (BioGRID) [PMID 21081666]; RUNX2 (BioGRID) [PMID 15990875, 16613856]; RUNX3 (IntAct/BioGRID/HPRD) [PMID 15138260, 24229708]; RUVBL1 (BioGRID) [PMID 21081666]; RUVBL2 (BIND/BioGRID) [PMID 15829968, 21081666]; SCHIP1 (BIND) [PMID 15619633]; SF1 (BioGRID) [PMID 12917325]; SF3A1 (BioGRID) [PMID 21081666]; SF3B1 (BioGRID) [PMID 21081666].
HDAC5 interacts with SF3B2 (BioGRID) [PMID 21081666]; SF3B3 (BioGRID) [PMID 21081666]; SFN (IntAct/BioGRID/HPRD) [PMID 15367659, 15923258, 23752268]; SFPQ (BioGRID) [PMID 21081666]; SFXN1 (BioGRID) [PMID 21081666]; SHMT2 (BioGRID) [PMID 21081666]; SHQ1 (BIND) [PMID 15619633]; SIK1 (BioGRID) [PMID 23256157]; SIK2 (BioGRID) [PMID 22462548, 23393134]; SIK3 (BioGRID) [PMID 23393134]; SIN3A (BioGRID) [PMID 17011572]; SLC16A11 (IntAct) [PMID 28666119]; SLC25A1 (BioGRID) [PMID 21081666]; SLC25A11 (BioGRID) [PMID 21081666]; SLC25A3 (BioGRID) [PMID 21081666]; SLC25A6 (BioGRID) [PMID 21081666]; SLC2A4RG (BioGRID) [PMID 18216015]; SMAD3 (BioGRID) [PMID 15990875]; SMAD7 (BioGRID) [PMID 15831498, 15831516]; SMC1A (BioGRID) [PMID 21081666]; SMC3 (BioGRID) [PMID 21081666]; SNRNP200 (BioGRID) [PMID 21081666]; SOX9 (BioGRID) [PMID 31690832]; SRSF1 (BioGRID) [PMID 21081666]; SSR3 (BIND) [PMID 15619633].
HDAC5 interacts with STRAP (BioGRID) [PMID 21081666]; SUV39H1 (BioGRID/HPRD) [PMID 12242305]; TAB2 (BioGRID) [PMID 12150997]; TADA3 (BIND) [PMID 15619633]; TARS1 (BioGRID) [PMID 21081666]; TBL1X (IntAct/BioGRID/HPRD) [PMID 11931768, 21081666, 23752268]; TBL1XR1 (IntAct/BioGRID) [PMID 21081666, 23752268]; TBX3 (BioGRID) [PMID 18245468]; TCP1 (BioGRID) [PMID 21081666]; TFE3 (BioGRID) [PMID 33519497]; TFEB (BioGRID) [PMID 26137861]; TFRC (BioGRID) [PMID 21081666]; TGFBR2 (BIND) [PMID 15619633]; TKT (BioGRID) [PMID 21081666]; TLK2 (IntAct) [PMID 33323470]; TM4SF4 (BIND) [PMID 15619633]; TNPO1 (BioGRID) [PMID 21081666]; TOP1 (BioGRID) [PMID 21081666]; TOPBP1 (BIND) [PMID 15619633]; TP53 (BioGRID) [PMID 21081666]; TPI1 (BioGRID) [PMID 21081666]; TRAP1 (BioGRID) [PMID 21081666]; TREX1 (BIND) [PMID 15619633]; TRIM28 (BioGRID) [PMID 21081666]; TUBA1A (BioGRID) [PMID 21081666].
HDAC5 interacts with TUBB (BioGRID) [PMID 21081666]; TUBB4B (BioGRID) [PMID 21081666]; TUFM (BioGRID) [PMID 21081666]; UBA1 (BioGRID) [PMID 21081666]; UBA52 (HPRD) [PMID 12354939]; UBB (HPRD) [PMID 12354939]; UBC (HPRD) [PMID 12354939]; UBE2I (IntAct/BioGRID) [PMID 16166628]; UPF1 (BioGRID) [PMID 21081666]; UQCRC2 (BioGRID) [PMID 21081666]; USP7 (BioGRID) [PMID 21081666]; USP9X (BioGRID) [PMID 21081666]; VCP (BioGRID) [PMID 21081666]; VDAC1 (BioGRID) [PMID 21081666]; VDAC2 (BioGRID) [PMID 21081666]; VHL (BIND) [PMID 15619633]; VPS33A (BioGRID) [PMID 29778605]; WDR5 (BioGRID) [PMID 21081666]; XPO1 (BioGRID) [PMID 21081666, 26673895]; XPOT (BioGRID) [PMID 21081666]; XRCC5 (BioGRID) [PMID 21081666]; XRCC6 (BioGRID) [PMID 21081666]; YWHAB (IntAct/BioGRID/HPRD) [PMID 10869435, 21081666, 23752268, 24255178, 28514442, 33961781 and 1 more]; YWHAE (IntAct/BioGRID/HPRD) [PMID 10737771, 10869435, 15572669, 21081666, 23752268, 24841198 and 1 more]; YWHAG (IntAct/BioGRID) [PMID 18951085, 21081666, 23752268, 28514442, 33961781, 35271311].
HDAC5 interacts with YWHAH (IntAct/BioGRID) [PMID 21081666, 23752268, 28514442, 33961781, 35271311]; YWHAQ (IntAct/BioGRID) [PMID 15367659, 20716686, 21081666, 22649097, 23393134, 23752268 and 2 more]; YWHAZ (IntAct/BioGRID) [PMID 15161933, 21081666, 23752268, 28514442, 33961781, 35271311]; YY1 (BioGRID) [PMID 16822951, 18632988]; ZBTB16 (BioGRID/HPRD) [PMID 11929873, 15467736]; ZBTB21 (IntAct/BioGRID) [PMID 27173435]; ZBTB7B (BioGRID) [PMID 22730529].
HDAC5 is in a complex with BCL6 (CORUM) [PMID 11929873]; GNB1 (CORUM) [PMID 16221676]; GNG2 (CORUM) [PMID 16221676].